Organism: Homo sapiens
Source: Human Phenotype Ontology gene annotations

Genes with this phenotype in their diseases (1):
- PLP1 (proteolipid protein 1): Pelizaeus-Merzbacher disease, connatal form (ORPHA:280210, frequent); Pelizaeus-Merzbacher disease, classic form (ORPHA:280219, very frequent)

Phenotype: Confluent hyperintensity of cerebral white matter on MRI
Areas of brighter than expected MRI signal in the white matter of the brain whereby individual patches run together.
Identifier: HP:0040330
Parent terms: is a Diffuse white matter abnormalities; is a Hyperintensity of cerebral white matter on MRI
